Relations of Homo sapiens EP400 in curated interaction databases, through Pathway Commons

EP400 interacts with ACTB (BioGRID/HPRD) [PMID 12963728, 14966270, 35271311]; ACTC1 (BioGRID) [PMID 30890647]; ACTG1 (BioGRID) [PMID 35271311]; ACTL6A (IntAct/BioGRID/HPRD) [PMID 11509179, 12963728, 14966270, 15647280, 16230350, 29028833]; ACTL6B (BioGRID) [PMID 29028833]; ACTR5 (HPRD) [PMID 16230350]; ACTR6 (IntAct/HPRD) [PMID 15647280, 16230350, 24463511]; ACTR8 (HPRD) [PMID 16230350]; ADAR (BioGRID) [PMID 32433965]; ALAS1 (IntAct/BioGRID) [PMID 21516116, 25416956, 32296183]; ANKRD40 (BioGRID) [PMID 35271311]; ANP32E (IntAct) [PMID 24463511]; APEX1 (BioGRID) [PMID 34079125]; AR (IntAct/BioGRID) [PMID 33640491]; ARL1 (BioGRID) [PMID 35844135]; ASF1A (BioGRID) [PMID 34079125]; ATM (BioGRID) [PMID 27814680]; B4GALT2 (BioGRID) [PMID 33961781]; BRD4 (IntAct/BioGRID) [PMID 20133580, 32416067]; BRD8 (IntAct/BioGRID/HPRD) [PMID 12963728, 14966270, 15647280, 16230350, 24463511, 29028833 and 3 more]; CBX3 (BioGRID) [PMID 34079125]; CCDC8 (BioGRID) [PMID 24711643]; CD2BP2 (BioGRID) [PMID 22939629]; CIC (BioGRID) [PMID 29844126]; CIITA (BioGRID) [PMID 26871568].
EP400 interacts with CIT (BioGRID) [PMID 31586073]; CSGALNACT1 (BioGRID) [PMID 33961781]; CSNK2A2 (BioGRID) [PMID 35271311]; CSNK2B (BioGRID) [PMID 35271311]; CTBP1 (IntAct) [PMID 35016035]; CTNNB1 (DIP/BioGRID) [PMID 16510874, 16510875, 18087039]; DCAF12 (BioGRID) [PMID 37689310]; DMAP1 (IntAct/BioGRID/HPRD) [PMID 12963728, 14966270, 15647280, 16230350, 20946988, 24463511 and 2 more]; DYRK1B (IntAct/BioGRID) [PMID 23602568, 32707033]; EED (BioGRID) [PMID 24457600]; ELF1 (IntAct/BioGRID) [PMID 35140242]; ELF2 (IntAct/BioGRID) [PMID 35140242]; ELF4 (IntAct/BioGRID) [PMID 35140242]; ELK3 (IntAct/BioGRID) [PMID 35140242]; EN1 (IntAct/BioGRID) [PMID 35140242]; EPC1 (IntAct/BioGRID/HPRD) [PMID 12963728, 14966270, 15647280, 16230350, 24463511, 27153538 and 1 more]; EPC2 (IntAct/BioGRID/HPRD) [PMID 14966270, 15647280, 24463511, 29028833, 33961781]; EPHA1 (IntAct/BioGRID) [PMID 35384245]; ESR1 (IntAct/BioGRID) [PMID 21182205, 31527615]; ETS1 (IntAct/BioGRID) [PMID 35140242]; EZH2 (BioGRID) [PMID 27634302]; FBXO38 (BioGRID) [PMID 30804394]; FBXW7 (BioGRID) [PMID 25720964]; FEV (IntAct/BioGRID) [PMID 35140242]; FHL2 (BioGRID) [PMID 33961781].
EP400 interacts with FOS (IntAct/BioGRID) [PMID 20195357, 35140242]; FOXR1 (IntAct/BioGRID) [PMID 25609649, 26186194, 28514442, 33961781]; FOXR2 (IntAct/BioGRID) [PMID 25609649, 26186194, 28514442, 33961781]; GATA4 (BioGRID) [PMID 35182466]; H2AC4 (IntAct/BioGRID) [PMID 30021884]; H2AC8 (IntAct/BioGRID) [PMID 30021884]; H2AZ1 (IntAct/BioGRID) [PMID 22467210, 24463511, 28242625, 33961781, 35271311]; H2BC1 (IntAct/BioGRID) [PMID 26186194, 28514442, 33961781]; H2BC10 (IntAct/BioGRID) [PMID 24463511, 33961781, 34079125]; H2BC21 (BioGRID) [PMID 35271311]; H2BC26 (BioGRID) [PMID 33961781]; H2BC3 (BioGRID) [PMID 27248496]; H2BC4 (IntAct/BioGRID) [PMID 24463511, 33961781, 34079125]; H2BC6 (IntAct/BioGRID) [PMID 24463511, 33961781, 34079125]; H2BC7 (IntAct/BioGRID) [PMID 24463511, 33961781, 34079125]; H2BC8 (IntAct/BioGRID) [PMID 24463511, 33961781, 34079125]; H3C1 (IntAct) [PMID 24463511]; H3C10 (IntAct) [PMID 24463511]; H3C11 (IntAct) [PMID 24463511]; H3C12 (IntAct) [PMID 24463511]; H3C2 (IntAct) [PMID 24463511]; H3C3 (IntAct) [PMID 24463511]; H3C4 (IntAct) [PMID 24463511]; H3C6 (IntAct) [PMID 24463511]; H3C7 (IntAct) [PMID 24463511].
EP400 interacts with H3C8 (IntAct) [PMID 24463511]; H4C1 (IntAct/BioGRID) [PMID 24463511, 27248496, 30804502]; H4C11 (IntAct/BioGRID) [PMID 24463511, 27248496, 30804502]; H4C12 (IntAct/BioGRID) [PMID 24463511, 27248496, 30804502]; H4C13 (IntAct/BioGRID) [PMID 24463511, 27248496, 30804502]; H4C14 (IntAct/BioGRID) [PMID 24463511, 27248496, 30804502]; H4C15 (IntAct/BioGRID) [PMID 24463511, 27248496, 30804502]; H4C16 (IntAct/BioGRID) [PMID 24463511, 27248496, 30804502]; H4C2 (IntAct/BioGRID) [PMID 24463511, 27248496, 30804502]; H4C3 (IntAct/BioGRID) [PMID 24463511, 27248496, 30804502]; H4C4 (IntAct/BioGRID) [PMID 24463511, 27248496, 30804502]; H4C5 (IntAct/BioGRID) [PMID 24463511, 27248496, 30804502]; H4C6 (IntAct/BioGRID) [PMID 24463511, 27248496, 30804502]; H4C8 (IntAct/BioGRID) [PMID 24463511, 27248496, 30804502]; H4C9 (IntAct/BioGRID) [PMID 24463511, 27248496, 30804502]; HDAC1 (BioGRID) [PMID 26344197]; HDAC2 (BioGRID) [PMID 26344197]; HDLBP (BioGRID) [PMID 36244648]; HECW2 (BioGRID) [PMID 24163370]; HIF1A (BioGRID) [PMID 27320910]; HNF1B (IntAct/BioGRID) [PMID 35140242]; HNF4A (IntAct/BioGRID) [PMID 35140242]; HSF1 (BioGRID) [PMID 35906200]; HSPA1A (HPRD) [PMID 12963728]; HSPA1B (HPRD) [PMID 12963728].
EP400 interacts with ING3 (IntAct/BioGRID/HPRD) [PMID 12963728, 14966270, 15647280, 16230350, 24463511, 26496610 and 1 more]; ING5 (BioGRID) [PMID 33961781]; INO80B (HPRD) [PMID 16230350]; INO80C (HPRD) [PMID 16230350]; INO80E (HPRD) [PMID 16230350]; IPO9 (IntAct) [PMID 24463511]; JAZF1 (IntAct/BioGRID) [PMID 31281901, 33961781, 35016035]; KAT5 (IntAct/BioGRID/HPRD) [PMID 11509179, 12963728, 14966270, 15647280, 16230350, 17704809 and 10 more]; KDM5C (BioGRID) [PMID 33961781]; KLF12 (IntAct/BioGRID) [PMID 35140242]; KLF15 (IntAct/BioGRID) [PMID 35140242]; KLF16 (IntAct/BioGRID) [PMID 35140242]; KLF3 (IntAct/BioGRID) [PMID 35140242]; KLF5 (IntAct/BioGRID) [PMID 35140242]; KLF6 (IntAct/BioGRID) [PMID 35140242]; KLF8 (IntAct/BioGRID) [PMID 35140242]; KPNA1 (BioGRID) [PMID 33961781]; LHX2 (IntAct/BioGRID) [PMID 35140242]; LIN28A (IntAct) [PMID 34816099]; MAX (IntAct/BioGRID) [PMID 11509179, 20946988, 25609649, 29028833, 33961781]; MBTD1 (IntAct/BioGRID) [PMID 27153538, 29028833, 35705031]; MEAF6 (IntAct/BioGRID/HPRD) [PMID 12963728, 14966270, 15647280, 16230350, 28514442, 29028833 and 1 more]; MED23 (IntAct/BioGRID) [PMID 25281560]; MKI67 (IntAct/BioGRID) [PMID 26949251]; MNS1 (IntAct/BioGRID) [PMID 32296183].
EP400 interacts with MORF4L1 (IntAct/BioGRID/HPRD) [PMID 12963728, 14966270, 15647280, 16230350, 19553677, 20332121 and 6 more]; MORF4L2 (IntAct/BioGRID/HPRD) [PMID 12963728, 15647280, 16230350, 20332121, 24463511, 28514442 and 2 more]; MRGBP (IntAct/BioGRID/HPRD) [PMID 12963728, 15647280, 16230350, 24463511, 28514442, 29028833 and 1 more]; MYC (IntAct/DIP/BioGRID/HPRD) [PMID 11509179, 17314511, 18413597, 20946988, 21150319, 29467282 and 3 more]; MYCL (IntAct/BioGRID) [PMID 28514442, 29028833, 33961781]; MYCN (BioGRID) [PMID 29028833, 35013218]; MYOD1 (IntAct/BioGRID) [PMID 35140242]; NAA40 (BioGRID) [PMID 33916271]; NANOG (BioGRID) [PMID 26687479]; NAP1L1 (IntAct) [PMID 24463511]; NFIX (IntAct/BioGRID) [PMID 35140242]; NFRKB (HPRD) [PMID 16230350]; NFYC (IntAct/BioGRID) [PMID 35140242]; NHLH1 (IntAct/BioGRID) [PMID 35140242]; NR2C2 (BioGRID) [PMID 30463901]; NSUN5P1 (BioGRID) [PMID 33961781]; NTAQ1 (IntAct/BioGRID) [PMID 32296183]; NUP43 (BioGRID) [PMID 37689310]; OBSL1 (BioGRID) [PMID 24711643]; PARP1 (IntAct/BioGRID) [PMID 24145797, 24463511, 35271311]; PAX6 (IntAct/BioGRID) [PMID 35140242]; PDCD4 (BioGRID) [PMID 29395067]; PLAC1 (IntAct/BioGRID) [PMID 26186194, 28514442, 33961781]; PLEKHA4 (BioGRID) [PMID 31091453]; PML (BioGRID) [PMID 34795231].
EP400 interacts with POLR1C (IntAct/BioGRID) [PMID 32296183]; POLR1G (BioGRID) [PMID 34079125]; POU5F1 (BioGRID) [PMID 26687479]; PPP2CA (BioGRID) [PMID 29028833]; PPP2CB (BioGRID) [PMID 29028833]; PPP2R1A (BioGRID) [PMID 29028833]; PPP2R1B (BioGRID) [PMID 29028833]; PRKDC (IntAct) [PMID 24463511]; RAD51 (BioGRID) [PMID 23266955]; RAF1 (BioGRID) [PMID 36244648]; RAMP2 (HPRD) [PMID 16230350]; RBBP7 (BioGRID) [PMID 37689310]; RUVBL1 (IntAct/DIP/BioGRID/HPRD) [PMID 11509179, 12963728, 14966270, 15647280, 16230350, 18087039 and 7 more]; RUVBL2 (IntAct/DIP/BioGRID/HPRD) [PMID 11509179, 12963728, 14966270, 15647280, 16230350, 16601686 and 8 more]; SIRT6 (BioGRID) [PMID 34244565]; SLC16A11 (IntAct) [PMID 28666119]; SLX4 (BioGRID) [PMID 37071664]; SMARCA4 (BioGRID) [PMID 26344197]; SMARCD1 (IntAct) [PMID 32296183]; SNRNP40 (BioGRID) [PMID 37689310]; SOX2 (IntAct/BioGRID) [PMID 23667531, 28794006]; SOX4 (IntAct/BioGRID) [PMID 35140242]; SOX9 (IntAct/BioGRID) [PMID 35140242]; SP7 (IntAct/BioGRID) [PMID 35140242]; SPG11 (IntAct).
EP400 interacts with SRCAP (IntAct/HPRD) [PMID 15647280, 16230350, 24463511]; SSRP1 (IntAct) [PMID 24463511]; SSX3 (IntAct/BioGRID) [PMID 28514442, 33961781]; STAT2 (IntAct/BioGRID) [PMID 28514442, 33961781]; SUMO2 (BioGRID) [PMID 32786267]; SUPT16H (IntAct) [PMID 24463511]; SUPT5H (BioGRID) [PMID 29395067]; SUZ12 (BioGRID) [PMID 27634302]; TBC1D4 (IntAct/BioGRID/HPRD) [PMID 12421765]; TERF2IP (BioGRID) [PMID 34079125]; TIPARP (BioGRID) [PMID 35439318]; TOP1 (BioGRID) [PMID 35271311]; TOP3B (BioGRID) [PMID 35748872]; TP53 (BioGRID) [PMID 9194565]; TP53BP1 (IntAct/BioGRID) [PMID 29656893]; TRAF2 (IntAct/BioGRID) [PMID 32296183]; TRIM29 (BioGRID) [PMID 26095369]; TRIM67 (BioGRID) [PMID 36215168]; TROAP (HPRD) [PMID 16230350]; TRRAP (IntAct/BioGRID/HPRD) [PMID 11509179, 12963728, 14966270, 15647280, 16230350, 24463511 and 3 more]; TUBB (BioGRID) [PMID 33961781]; UBE2I (DIP) [PMID 18087039]; VIRMA (BioGRID) [PMID 29507755]; VPS72 (IntAct/BioGRID/HPRD) [PMID 15647280, 16230350, 24463511, 29028833]; WDR76 (BioGRID) [PMID 27248496].
EP400 interacts with XRCC5 (IntAct) [PMID 24463511]; XRCC6 (IntAct/BioGRID) [PMID 24463511, 30585729]; YEATS4 (IntAct/BioGRID/HPRD) [PMID 12963728, 14966270, 15647280, 16230350, 24463511, 26186194 and 6 more]; YIF1A (HPRD) [PMID 12963728]; YY1 (IntAct/BioGRID) [PMID 35140242]; ZGPAT (IntAct/BioGRID) [PMID 32296183]; ZMYND11 (BioGRID) [PMID 17721438]; ZNHIT1 (IntAct/HPRD) [PMID 15647280, 16230350, 24463511].
EP400 is in a complex with ACTB (IntAct/CORUM) [PMID 11509179, 12963728, 14681455, 14966270, 15647280, 27153538]; ACTL6A (IntAct/CORUM) [PMID 11509179, 12963728, 14681455, 14966270, 15647280, 16387653 and 1 more]; BRD8 (IntAct/CORUM) [PMID 12963728, 14681455, 14966270, 15647280, 16387653, 27153538]; DMAP1 (IntAct/CORUM) [PMID 12963728, 14681455, 14966270, 15647280, 16387653, 27153538]; EPC1 (IntAct/CORUM) [PMID 12963728, 14681455, 14966270, 15647280, 16387653, 27153538]; EPC2 (IntAct/CORUM) [PMID 12963728, 14681455, 14966270, 15647280, 16387653, 27153538]; ING3 (IntAct/CORUM) [PMID 12963728, 14681455, 14966270, 15647280, 16387653, 27153538]; KAT5 (IntAct/CORUM) [PMID 12963728, 14681455, 14966270, 15647280, 16387653, 27153538]; MBTD1 (IntAct) [PMID 12963728, 14681455, 14966270, 15647280, 27153538]; MEAF6 (IntAct/CORUM) [PMID 12963728, 14681455, 14966270, 15647280, 16387653, 27153538]; MORF4L1 (IntAct/CORUM) [PMID 12963728, 14681455, 14966270, 15647280, 16387653, 27153538]; MORF4L2 (IntAct/CORUM) [PMID 12963728, 14681455, 14966270, 15647280, 27153538]; MRGBP (IntAct/CORUM) [PMID 12963728, 14681455, 14966270, 15647280, 27153538]; RUVBL1 (IntAct/CORUM) [PMID 11509179, 12963728, 14681455, 14966270, 15647280, 16387653 and 1 more]; RUVBL2 (IntAct/CORUM) [PMID 11509179, 12963728, 14681455, 14966270, 15647280, 16387653 and 1 more]; SRCAP (CORUM) [PMID 14966270]; TRRAP (IntAct/CORUM) [PMID 11509179, 12963728, 14681455, 14966270, 15647280, 16387653 and 1 more]; VPS72 (IntAct/CORUM) [PMID 12963728, 14681455, 14966270, 15647280, 27153538]; YEATS4 (IntAct/CORUM) [PMID 12963728, 14681455, 14966270, 15647280, 16387653, 27153538].